Organism: Homo sapiens
Source: DGIdb

Targets (6):
- HRAS (HRas proto-oncogene, GTPase): JAX-CKB
- BRAF (B-Raf proto-oncogene, serine/threonine kinase): JAX-CKB
- MAPK1 (mitogen-activated protein kinase 1): inhibitor; GuideToPharmacology
- NRAS (NRAS proto-oncogene, GTPase): JAX-CKB
- KRAS (KRas proto-oncogene, GTPase): CIViC
- MAP2K1 (mitogen-activated protein kinase kinase 1): JAX-CKB

Compound: SCH772984
